GO term: skeletal muscle tissue regeneration
Species: Rattus norvegicus
Database: Gene Ontology annotations
Description: The regrowth of skeletal muscle tissue to repair injured or damaged muscle fibers in the postnatal stage.
Identifier: GO:0043403
Parent terms: is a tissue regeneration
Child terms with annotated genes: skeletal muscle satellite cell maintenance involved in skeletal muscle regeneration (5); myoblast differentiation involved in skeletal muscle regeneration (5); myoblast migration involved in skeletal muscle regeneration (4); satellite cell activation involved in skeletal muscle regeneration (3); myotube differentiation involved in skeletal muscle regeneration (9)
Aspect: biological process
Evidence codes: IDA direct assay; IEA electronic annotation; IEP expression pattern; IMP mutant phenotype; ISO sequence orthology

Genes annotated directly (22):
- Cflar (CASP8 and FADD-like apoptosis regulator): involved in, IEA; ISO
- Cox8a (cytochrome c oxidase subunit 8A): involved in, IEP PMID:9655782
- Cox8b (cytochrome c oxidase, subunit VIIIb): involved in, IEP PMID:9655782
- Dag1 (dystroglycan 1): involved in, IEP PMID:12086334
- Dmd (dystrophin): acts upstream of or within, ISO | involved in, IEP PMID:12086334; IEA
- Eno3 (enolase 3): involved in, IEP PMID:16752196
- Hdgfl2 (HDGF like 2): involved in, ISO
- Large1 (LARGE xylosyl- and glucuronyltransferase 1): acts upstream of or within, ISO | involved in, IEA; ISO
- Mcub (mitochondrial calcium uniporter dominant negative subunit beta): involved in, ISO
- Mstn (myostatin): involved in, IEP PMID:11206133; IEA; ISO
- Mtpn (myotrophin): involved in, IEP PMID:12467730
- Myf5 (myogenic factor 5): involved in, IEA
- Myf6 (myogenic factor 6): involved in, IMP PMID:12707053; IEA
- Mymx (myomixer, myoblast fusion factor): involved in, ISO
- Myod1 (myogenic differentiation 1): involved in, IMP PMID:12063168; IEP PMID:18077604; IEA; ISO
- Myog (myogenin): involved in, IEP PMID:10867795; IEA
- Nfix (nuclear factor I X): acts upstream of or within, ISO | involved in, ISO
- Pkm (pyruvate kinase M1/2): involved in, IDA PMID:145474
- Plau (plasminogen activator, urokinase): involved in, IMP PMID:12919869
- Plaur (plasminogen activator, urokinase receptor): involved in, IEP PMID:12919869
- Sgca (sarcoglycan, alpha): involved in, IEP PMID:12086334
- Vim (vimentin): involved in, IEP PMID:18941770

Genes annotated directly: acts upstream of or within, ISO (16):
Dysf Sox15 Fkrp Gja1 Kpna1 Pax7 Bin3 Selenon Klf5 Wnt10b Ifrd1 Col6a1 Tarbp2 Gpx1 Mymk B4galnt2

Further genes annotated to more specific terms (15):
- Akirin1 (akirin 1)
- Anxa1 (annexin A1)
- Bcl9 (BCL9, transcription coactivator)
- Cd81 (Cd81 molecule)
- Cd9 (CD9 molecule)
- Dicer1 (dicer 1 ribonuclease III)
- Ezh2 (enhancer of zeste 2 polycomb repressive complex 2 subunit)
- Fzd7 (frizzled class receptor 7)
- Igf1 (insulin-like growth factor 1)
- Mapk14 (mitogen activated protein kinase 14)
- Mir489 (microRNA 489)
- Ptgfrn (prostaglandin F2 receptor inhibitor)
- Tmem182 (transmembrane protein 182)
- Wnt7a (Wnt family member 7A)
- Xirp1 (xin actin-binding repeat containing 1)
